Organism: Homo sapiens
Source: DisGeNET, all sources
Class: Disease or Syndrome

Score 0.3 or more (1):
FBN1

Score below 0.1, mostly text-mined (35):
- LRP5 (LDL receptor related protein 5)
- SOST (sclerostin)
- DKK1 (dickkopf Wnt signaling pathway inhibitor 1)
- AHR (aryl hydrocarbon receptor)
- ANK1 (ankyrin 1)
- AR (androgen receptor)
- ARSB (arylsulfatase B)
- CALCR (calcitonin receptor)
- CNR1 (cannabinoid receptor 1)
- COL1A1 (collagen type I alpha 1 chain)
- CRK (CRK proto-oncogene, adaptor protein)
- CTNNB1 (catenin beta 1)
- CYP1B1 (cytochrome P450 family 1 subfamily B member 1)
- S1PR3 (sphingosine-1-phosphate receptor 3)
- EPAS1 (endothelial PAS domain protein 1)
- F2R (coagulation factor II thrombin receptor)
- FGFR1 (fibroblast growth factor receptor 1)
- HIF1A (hypoxia inducible factor 1 subunit alpha)
- LEP (leptin)
- PGR (progesterone receptor)
- ABCB4 (ATP binding cassette subfamily B member 4)
- SLIT3 (slit guidance ligand 3)
- TPO (thyroid peroxidase)
- WNT3 (Wnt family member 3)
- WNT11 (Wnt family member 11)
- MBTPS1 (membrane bound transcription factor peptidase, site 1)
- FERMT2 (FERM domain containing kindlin 2)
- SIRT1 (sirtuin 1)
- FGF21 (fibroblast growth factor 21)
- ANKH (ANKH inorganic pyrophosphate transport regulator)
- SMURF1 (SMAD specific E3 ubiquitin protein ligase 1)
- SMURF2 (SMAD specific E3 ubiquitin protein ligase 2)
- NEGR1 (neuronal growth regulator 1)
- CRNDE (colorectal neoplasia differentially expressed)
- SNORD116@

Disease: OVERLAP CONNECTIVE TISSUE DISEASE
UMLS: C1858556
